# GO0001798 positive regulation of type iia hypersensitivity

Organism: Mus musculus
Source: miEAA, miRWalk GO mature

microRNAs (1):
- mmu-miR-127-3p
